TAF3 (Homo sapiens): relations recorded in curated interaction databases

TAF3 interacts with ANAPC10 (BioGRID) [PMID 26344197]; BHLHE40 (BioGRID) [PMID 35659652]; BRD2 (BioGRID) [PMID 30554943, 31753913]; BRD3 (BioGRID) [PMID 30554943, 31753913]; BRD4 (BioGRID) [PMID 32416067]; CDC16 (BioGRID) [PMID 26344197]; CDC23 (BioGRID) [PMID 26344197]; CENPA (BioGRID) [PMID 34079125]; CTCF (BioGRID) [PMID 21884934]; DDA1 (BioGRID) [PMID 37689310]; DDX23 (BioGRID) [PMID 34079125]; EFHD1 (BioGRID) [PMID 33961781]; ELF1 (IntAct/BioGRID) [PMID 35140242]; ELF2 (IntAct/BioGRID) [PMID 35140242]; ELF4 (IntAct/BioGRID) [PMID 35140242]; ELK3 (IntAct/BioGRID) [PMID 35140242]; EZH2 (BioGRID) [PMID 27634302]; FEV (IntAct/BioGRID) [PMID 35140242]; GATA4 (BioGRID) [PMID 35659652]; H3-3A (IntAct/BioGRID) [PMID 20953165, 36089195]; H3-3B (IntAct/BioGRID) [PMID 20953165, 36089195]; H3-4 (BioGRID) [PMID 17884155, 20850016, 20953165]; H4C1 (BioGRID) [PMID 17884155]; H4C11 (BioGRID) [PMID 17884155]; H4C12 (BioGRID) [PMID 17884155].
TAF3 interacts with H4C13 (BioGRID) [PMID 17884155]; H4C14 (BioGRID) [PMID 17884155]; H4C15 (BioGRID) [PMID 17884155]; H4C16 (BioGRID) [PMID 17884155]; H4C2 (BioGRID) [PMID 17884155]; H4C3 (BioGRID) [PMID 17884155]; H4C4 (BioGRID) [PMID 17884155]; H4C5 (BioGRID) [PMID 17884155]; H4C6 (BioGRID) [PMID 17884155]; H4C8 (BioGRID) [PMID 17884155]; H4C9 (BioGRID) [PMID 17884155]; HDLBP (BioGRID) [PMID 36244648]; HMGB1 (IntAct/BioGRID) [PMID 31694235]; HNF4A (IntAct/BioGRID) [PMID 35140242]; KAT2A (BioGRID/HPRD) [PMID 11438666]; KHDRBS2 (BioGRID) [PMID 17643375]; KLF16 (IntAct/BioGRID) [PMID 35140242]; KLF3 (IntAct/BioGRID) [PMID 35140242]; KLF8 (IntAct/BioGRID) [PMID 35140242]; KPNA2 (BioGRID) [PMID 15870280]; KPNB1 (BioGRID) [PMID 15870280]; MAGEA9 (BioGRID) [PMID 33961781]; MAGEA9B (BioGRID) [PMID 33961781]; MED26 (IntAct/BioGRID) [PMID 21729782]; MICAL1 (BioGRID) [PMID 33961781].
TAF3 interacts with MYOD1 (IntAct/BioGRID) [PMID 35140242]; MZT1 (IntAct/BioGRID) [PMID 26496610]; NAP1L4 (BioGRID) [PMID 26344197]; NIFK (BioGRID) [PMID 34079125]; NPM1 (IntAct/BioGRID) [PMID 23402259, 30021884]; NR2C2 (BioGRID) [PMID 30463901]; NUP43 (BioGRID) [PMID 37689310]; NUP50 (BioGRID) [PMID 34079125]; PARP1 (BioGRID) [PMID 34079125]; PAX6 (IntAct/BioGRID) [PMID 35140242]; PHIP (BioGRID) [PMID 31753913]; POLR1G (BioGRID) [PMID 34079125]; RAF1 (BioGRID) [PMID 36244648]; RARA (BioGRID) [PMID 23402259, 30021884]; RPL31 (BioGRID) [PMID 34079125]; SAP130 (BioGRID/HPRD) [PMID 11438666]; SMAD1 (BioGRID) [PMID 27703004]; SMAD2 (IntAct/BioGRID) [PMID 20195357, 27703004]; SPATA25 (BioGRID) [PMID 33961781]; SUZ12 (BioGRID) [PMID 27634302]; TAF1 (DIP/BioGRID) [PMID 22939629, 23292512, 26344197, 29111974, 31753913, 33961781]; TAF10 (IntAct/DIP/BioGRID/HPRD) [PMID 11438666, 15870280, 17643375, 23292512, 33961781]; TAF11 (DIP/BioGRID) [PMID 23292512, 29111974, 33961781]; TAF12 (BioGRID/HPRD) [PMID 11438666, 33961781]; TAF13 (DIP/BioGRID/HPRD) [PMID 11438666, 23292512, 33961781].
TAF3 interacts with TAF2 (BioGRID) [PMID 33961781]; TAF4 (DIP/BioGRID) [PMID 22939629, 23292512, 33961781]; TAF5 (IntAct/DIP/BioGRID) [PMID 20953165, 22939629, 23292512, 33961781]; TAF6 (DIP/BioGRID) [PMID 22939629, 23292512, 26344197, 33961781]; TAF7 (DIP/BioGRID/HPRD) [PMID 11438666, 23292512, 29111974, 33961781]; TAF7L (IntAct/BioGRID) [PMID 28514442, 33961781]; TAF8 (IntAct/DIP/BioGRID) [PMID 23292512, 28514442, 33961781]; TAF9 (BioGRID) [PMID 33961781]; TAF9B (BioGRID) [PMID 33961781]; TBP (DIP/BioGRID/HPRD) [PMID 11438666, 19240132, 21884934, 23292512, 35271311]; TBPL2 (BioGRID) [PMID 17704303]; VIRMA (BioGRID) [PMID 29507755]; YY1 (IntAct/BioGRID) [PMID 35140242]; ZCCHC10 (BioGRID) [PMID 33961781]; ZNF330 (BioGRID) [PMID 34079125].
TAF3 is in a complex with GTF2A1 (CORUM) [PMID 2247058]; GTF2A2 (CORUM) [PMID 2247058]; GTF2B (CORUM) [PMID 2247058]; TAF1 (IntAct/CORUM) [PMID 2247058, 9695952, 12237304, 14681455, 16531235, 19308322 and 5 more]; TAF10 (IntAct/CORUM) [PMID 2247058, 9695952, 12237304, 14681455, 16531235, 19308322 and 5 more]; TAF11 (IntAct/CORUM) [PMID 2247058, 9695952, 12237304, 14681455, 16531235, 19308322 and 5 more]; TAF12 (IntAct/CORUM) [PMID 2247058, 9695952, 12237304, 14681455, 16531235, 19308322 and 5 more]; TAF13 (IntAct/CORUM) [PMID 2247058, 9695952, 12237304, 14681455, 16531235, 19308322 and 5 more]; TAF2 (IntAct/CORUM) [PMID 2247058, 9695952, 12237304, 14681455, 16531235, 19308322 and 5 more]; TAF4 (IntAct/CORUM) [PMID 2247058, 9695952, 12237304, 14681455, 16531235, 19308322 and 5 more]; TAF4B (IntAct) [PMID 9695952, 12237304, 14681455, 16531235, 19308322, 23292512 and 4 more]; TAF5 (IntAct/CORUM) [PMID 2247058, 9695952, 12237304, 14681455, 16531235, 19308322 and 5 more]; TAF6 (IntAct/CORUM) [PMID 2247058, 9695952, 12237304, 14681455, 16531235, 19308322 and 5 more]; TAF7 (IntAct/CORUM) [PMID 2247058, 9695952, 12237304, 14681455, 16531235, 19308322 and 5 more]; TAF8 (IntAct) [PMID 9695952, 12237304, 14681455, 16531235, 19308322, 23292512 and 4 more]; TAF9 (IntAct/CORUM) [PMID 2247058, 9695952, 12237304, 14681455, 16531235, 19308322 and 5 more]; TBP (IntAct/CORUM) [PMID 2247058, 9695952, 12237304, 14681455, 16531235, 19308322 and 5 more].